H3-H4 histone complex chaperone activity
Sus scrofa, Gene Ontology annotations

A histone chaperone that carries a H3-H4 histone complex.

Identifier: GO:0000510
Synonyms: H3-H4 histone carrier activity
Parent terms: is a histone chaperone activity
Child terms with annotated genes: ATP-dependent H3-H4 histone complex chaperone activity (1)
Aspect: molecular function
Evidence codes: IBA biological aspect of ancestor

Genes annotated directly (1):
- CHAF1A (chromatin assembly factor 1 subunit A): enables, IBA

Further genes annotated to more specific terms (1):
DAXX
